Relations of Homo sapiens SIRT1 in curated interaction databases, through Pathway Commons

SIRT1 interacts with ACACA (IntAct/BioGRID) [PMID 19343720]; AFP (BioGRID) [PMID 31811908]; AGFG1 (BioGRID) [PMID 30193097]; AGO1 (IntAct) [PMID 17932509]; AGO2 (BioGRID) [PMID 29395067]; AGO4 (BioGRID) [PMID 33961781]; AGPS (BioGRID) [PMID 34079125]; AHCY (BioGRID) [PMID 22939629]; AKIP1 (BioGRID) [PMID 16998474]; AKIRIN2 (BioGRID) [PMID 23382074]; AKR1D1 (IntAct/BioGRID) [PMID 26186194, 28514442, 33961781]; AKT1 (IntAct/BioGRID) [PMID 21775285]; APEX1 (IntAct/BioGRID) [PMID 19934257]; APEX2 (IntAct/BioGRID) [PMID 28514442, 33961781]; AR (BioGRID) [PMID 16923962]; ARHGAP29 (IntAct/BioGRID) [PMID 19343720]; ARID4B (BioGRID) [PMID 18193082]; ARK2N (BioGRID) [PMID 24981860]; ARRB2 (BioGRID) [PMID 23382074]; ATG5 (IntAct/DIP/BioGRID) [PMID 18296641]; ATG7 (IntAct/DIP/BioGRID) [PMID 18296641, 31072129]; ATP2A2 (BioGRID) [PMID 30786847]; ATXN7L3 (BioGRID) [PMID 23382074]; BAZ1B (BioGRID) [PMID 32518374]; BCL11A (BioGRID) [PMID 15639232].
SIRT1 interacts with BCL6 (BioGRID) [PMID 28754906]; BHLHE41 (BioGRID) [PMID 17487425]; BMAL1 (BioGRID) [PMID 18662547]; BMI1 (BioGRID) [PMID 32361710]; BRD1 (BioGRID) [PMID 31753913]; BRD4 (BioGRID) [PMID 21555454, 32416067]; BRINP1 (IntAct/BioGRID) [PMID 18235501, 18235502, 21030595, 22446626, 23382074, 26113041]; BRIP1 (BioGRID) [PMID 22792074]; C1QBP (BioGRID) [PMID 35831314]; CACNA1C (IntAct/BioGRID) [PMID 19343720]; CAP1 (BioGRID) [PMID 22863883]; CAVIN1 (BioGRID) [PMID 35831314]; CBX3 (BioGRID) [PMID 34079125]; CCAR2 (IntAct/DIP/BioGRID) [PMID 18235501, 18235502, 22190494, 22735644, 24126058, 25361978 and 3 more]; CCNB1 (IntAct/BioGRID) [PMID 19107194, 34163012]; CDC16 (BioGRID) [PMID 35831314]; CDC25C (BioGRID) [PMID 28675297]; CDK1 (IntAct/BioGRID) [PMID 19107194, 34163012]; CDK2 (BioGRID) [PMID 34407842]; CDK6 (IntAct/BioGRID) [PMID 22094256]; CDKL1 (IntAct/BioGRID) [PMID 23602568, 26186194, 28514442, 33961781]; CENATAC (BioGRID) [PMID 31722219]; CEP44 (IntAct/BioGRID) [PMID 26638075]; CERKL (IntAct/BioGRID) [PMID 28514442, 33961781]; CHCHD1 (BioGRID) [PMID 32877691].
SIRT1 interacts with CHCHD2 (IntAct/BioGRID) [PMID 19343720]; CHD3 (IntAct/DIP/BioGRID) [PMID 18235501]; CHEK2 (BioGRID) [PMID 25361978]; CHFR (BioGRID) [PMID 27883020]; CIITA (IntAct) [PMID 21890893]; CLK3 (IntAct/BioGRID) [PMID 28514442, 33961781]; CLOCK (BioGRID) [PMID 18662547]; CMYA5 (IntAct/BioGRID) [PMID 19343720]; COIL (BioGRID) [PMID 34079125]; COP1 (BioGRID) [PMID 31125554]; CREB1 (BioGRID) [PMID 23382074]; CREBZF (IntAct) [PMID 19690166]; CSAG2 (IntAct) [PMID 32761762]; CSAG3 (IntAct) [PMID 32761762]; CSNK2A1 (IntAct/DIP/BioGRID) [PMID 19236849, 19680552, 20439735, 21968188, 34163012]; CSNK2A2 (IntAct/BioGRID) [PMID 19680552]; CSNK2B (IntAct/BioGRID) [PMID 21968188, 34163012]; CT45A5 (BioGRID) [PMID 33961781]; CTNNB1 (IntAct/DIP/BioGRID) [PMID 20439735]; CTTN (BioGRID) [PMID 18850005]; CUL3 (BioGRID) [PMID 35563538]; CUL4A (BioGRID) [PMID 34163012]; CUL4B (BioGRID) [PMID 34163012]; CWC15 (IntAct/BioGRID) [PMID 26186194, 28514442, 33961781]; CYCS (BioGRID) [PMID 33961781].
SIRT1 interacts with DCAF4 (BioGRID) [PMID 37689310]; DCLRE1B (IntAct/BioGRID) [PMID 24981860]; DDB1 (BioGRID) [PMID 34163012]; DDX56 (BioGRID) [PMID 33961781]; DIAPH3 (IntAct/BioGRID) [PMID 19343720]; DNAJB3 (BioGRID) [PMID 33957083]; DNAJB5 (BioGRID) [PMID 33957083]; DNAJC12 (BioGRID) [PMID 33957083]; DNAJC14 (BioGRID) [PMID 33961781]; DNAJC17 (BioGRID) [PMID 33957083]; DNAJC25 (BioGRID) [PMID 33957083]; DNAJC8 (BioGRID) [PMID 33957083]; DNAJC9 (BioGRID) [PMID 33957083]; DNMT1 (IntAct/BioGRID) [PMID 21947282, 22094255, 34163012]; DNMT3B (IntAct/BioGRID) [PMID 22094255, 27728808]; DOT1L (BioGRID) [PMID 19491102, 20431927]; DUSP15 (BioGRID) [PMID 28675297]; DUSP5 (BioGRID) [PMID 28675297]; DVL1 (IntAct/DIP/BioGRID) [PMID 20439735]; DVL2 (IntAct/DIP/BioGRID) [PMID 20439735]; DVL3 (IntAct/DIP) [PMID 20439735]; DYNC1H1 (IntAct/BioGRID) [PMID 19343720]; DYRK1A (IntAct) [PMID 20167603]; DYRK3 (IntAct) [PMID 20167603]; E2F1 (IntAct/BioGRID) [PMID 16892051, 19188449, 24112038].
SIRT1 interacts with ECT2 (BioGRID) [PMID 22990118, 31502386, 32929379]; EED (IntAct/BioGRID) [PMID 22094255, 34163012]; EEF1G (IntAct/BioGRID) [PMID 19343720]; EGLN3 (BioGRID) [PMID 26972000]; EIF2B3 (BioGRID) [PMID 35831314]; ELAVL1 (BioGRID) [PMID 19322201]; ELL3 (IntAct/BioGRID) [PMID 19343720]; EN1 (BioGRID) [PMID 33961781]; EP300 (IntAct/BioGRID/HPRD) [PMID 15632193, 19047049, 20660480, 34163012]; EPAS1 (BioGRID) [PMID 22807441]; ESF1 (BioGRID) [PMID 35831314]; ESR1 (BioGRID) [PMID 21920899, 33731348]; ESRRA (BioGRID) [PMID 20484414, 33450359]; EWSR1 (BioGRID) [PMID 24999758]; EZH2 (IntAct/BioGRID) [PMID 15684044, 22094255, 25800736]; FASN (BioGRID) [PMID 22863883]; FBXO7 (IntAct/BioGRID) [PMID 26496610]; FBXW7 (BioGRID) [PMID 35348966]; FEZF1 (BioGRID) [PMID 33961781]; FGF10 (IntAct/BioGRID) [PMID 26186194, 28514442, 33961781]; FGF11 (BioGRID) [PMID 28027390, 33961781]; FGF12 (BioGRID) [PMID 33961781]; FGF13 (BioGRID) [PMID 33961781]; FHL2 (BIND/IntAct) [PMID 15692560]; FOS (BioGRID) [PMID 20042607].
SIRT1 interacts with FOXL2 (BioGRID) [PMID 22544055]; FOXM1 (BioGRID) [PMID 27542221]; FOXO1 (BIND/IntAct/DIP/BioGRID/HPRD) [PMID 15220471, 15692560, 16154098, 18235501, 22013015]; FOXO3 (BIND/IntAct/BioGRID/HPRD) [PMID 14976264, 15126506, 20733005, 21713995]; FOXO4 (IntAct/BioGRID) [PMID 15126506]; FOXP3 (BioGRID) [PMID 19996091]; GABARAPL1 (BioGRID) [PMID 18296641]; GAPDH (BioGRID) [PMID 20972425]; GLI1 (IntAct) [PMID 25490446]; GTF2A1 (BioGRID) [PMID 22939629]; H1-5 (BIND/HPRD) [PMID 15469825]; H2AC21 (IntAct/BioGRID) [PMID 19343720]; H2AX (IntAct) [PMID 22094255]; H2AZ1 (BioGRID) [PMID 33961781]; H2BC10 (IntAct/BioGRID) [PMID 19343720]; H2BC4 (IntAct/BioGRID) [PMID 19343720]; H2BC6 (IntAct/BioGRID) [PMID 19343720]; H2BC7 (IntAct/BioGRID) [PMID 19343720]; H2BC8 (IntAct/BioGRID) [PMID 19343720]; H3-3A (IntAct/BioGRID) [PMID 18485871, 36089195]; H3-3B (IntAct/BioGRID) [PMID 18485871, 36089195]; H3-4 (BIND) [PMID 15469825]; H3C1 (BioGRID) [PMID 19270680]; H3C10 (BioGRID) [PMID 19270680]; H3C11 (BioGRID) [PMID 19270680].
SIRT1 interacts with H3C12 (BioGRID) [PMID 19270680]; H3C13 (IntAct) [PMID 18485871]; H3C14 (IntAct) [PMID 18485871]; H3C15 (IntAct) [PMID 18485871]; H3C2 (BioGRID) [PMID 19270680]; H3C3 (BioGRID) [PMID 19270680]; H3C4 (BioGRID) [PMID 19270680]; H3C6 (BioGRID) [PMID 19270680]; H3C7 (BioGRID) [PMID 19270680]; H3C8 (BioGRID) [PMID 19270680]; H4C1 (BIND) [PMID 15469825]; H4C11 (BIND) [PMID 15469825]; H4C12 (BIND) [PMID 15469825]; H4C13 (BIND) [PMID 15469825]; H4C14 (BIND) [PMID 15469825]; H4C15 (BIND) [PMID 15469825]; H4C16 (BIND) [PMID 15469825]; H4C2 (BIND) [PMID 15469825]; H4C3 (BIND) [PMID 15469825]; H4C4 (BIND) [PMID 15469825]; H4C5 (BIND) [PMID 15469825]; H4C6 (BIND) [PMID 15469825]; H4C8 (BIND) [PMID 15469825]; H4C9 (BIND) [PMID 15469825]; HCFC1 (IntAct) [PMID 21909281].
SIRT1 interacts with HCFC2 (IntAct) [PMID 21909281]; HDAC1 (BioGRID) [PMID 31502386, 34163012]; HDAC2 (IntAct/BioGRID) [PMID 19343720, 34163012, 35831314]; HDAC4 (IntAct/BioGRID) [PMID 16166628, 23417673]; HDLBP (BioGRID) [PMID 29395067]; HERC2 (BioGRID) [PMID 27259994]; HES1 (IntAct/BioGRID/HPRD) [PMID 12535671]; HES5 (IntAct) [PMID 25490446]; HEY2 (IntAct/BioGRID/HPRD) [PMID 12535671]; HIC1 (IntAct/BioGRID/HPRD) [PMID 16269335, 17283066, 22510409, 23417673]; HIF1A (BioGRID) [PMID 20620956, 22479397]; HIPK2 (BioGRID) [PMID 26113041]; HMGB1 (BioGRID) [PMID 33812169]; HNF1A (BioGRID) [PMID 21176092]; HNF4A (IntAct/BioGRID/HPRD) [PMID 15744310, 20375098, 35140242]; HNRNPA1L2 (IntAct/BioGRID) [PMID 26496610]; HNRNPK (BioGRID) [PMID 22542455]; HOXA5 (BioGRID) [PMID 33961781]; HOXB5 (IntAct/BioGRID) [PMID 26186194, 28514442, 33961781]; HOXB9 (BioGRID) [PMID 27613418]; HSF1 (BioGRID) [PMID 19229036]; HSP90AA1 (IntAct/BioGRID) [PMID 22542455, 26496610]; HSPA1L (IntAct/BioGRID) [PMID 19343720]; HSPA4 (BioGRID) [PMID 19343720]; HSPA5 (IntAct/BioGRID) [PMID 19343720].
SIRT1 interacts with HSPA9 (BioGRID) [PMID 19343720]; HSPD1 (IntAct/BioGRID) [PMID 19343720]; IMMP2L (IntAct/BioGRID) [PMID 31617661]; IMPA1 (BioGRID) [PMID 33961781]; ING1 (BioGRID) [PMID 18193082]; ING2 (BioGRID) [PMID 18193082]; INSR (IntAct) [PMID 17901049]; IQCB1 (BioGRID) [PMID 23382074]; IRS1 (IntAct/BioGRID) [PMID 17901049, 21241768]; IRS2 (IntAct/BioGRID) [PMID 17901049, 21241768]; ITPK1 (IntAct/DIP) [PMID 22308441]; JAK1 (BioGRID) [PMID 22542455]; JUN (IntAct/BioGRID) [PMID 18823944, 20042607, 23382074, 25609649, 34163012]; JUND (BioGRID) [PMID 23382074]; KAT2A (BioGRID) [PMID 22542455, 23382074]; KAT2B (IntAct/BioGRID) [PMID 19188449, 34163012]; KAT5 (BioGRID) [PMID 19895790, 20100829, 22586264]; KAT8 (BioGRID) [PMID 21502975, 22586264]; KCNA4 (BioGRID) [PMID 23390957]; KCNA5 (BioGRID) [PMID 23390957]; KCNAB2 (BioGRID) [PMID 23390957]; KMT2A (IntAct/DIP) [PMID 25751424]; KPNA2 (IntAct/BioGRID) [PMID 19343720]; KPNA3 (IntAct/BioGRID) [PMID 19343720]; KPNA6 (BioGRID) [PMID 24981860].
SIRT1 interacts with KRT79 (BioGRID) [PMID 23382074]; KYNU (BioGRID) [PMID 22939629]; LAMA3 (IntAct/BioGRID) [PMID 19343720]; LANCL1 (BioGRID) [PMID 19343720]; LMNA (BioGRID) [PMID 30419336]; LRPPRC (IntAct/BioGRID) [PMID 26496610]; LRRFIP1 (BioGRID) [PMID 35831314]; LTA4H (BioGRID) [PMID 22939629]; MAFB (BioGRID) [PMID 31822558]; MAP1LC3A (BioGRID) [PMID 25601754]; MAP1LC3B (IntAct/DIP) [PMID 18296641]; MAPK8 (BioGRID) [PMID 20027304]; MAPKAPK2 (BioGRID) [PMID 33961781]; MAPT (BioGRID) [PMID 20869593, 33139698]; MBD3 (BioGRID) [PMID 34163012]; MCF2L2 (IntAct/BioGRID) [PMID 19343720]; MCL1 (BioGRID) [PMID 34758305]; MCM10 (BioGRID) [PMID 26344197]; MDM2 (BioGRID) [PMID 28196907]; MECOM (IntAct/BioGRID) [PMID 21555002]; MEF2C (BioGRID) [PMID 19553684]; MFN1 (BioGRID) [PMID 28669827]; MLLT1 (BioGRID) [PMID 20431927]; MLLT3 (BioGRID) [PMID 20431927]; MPHOSPH8 (BioGRID) [PMID 25870236].
SIRT1 interacts with MRE11 (IntAct) [PMID 17612497]; MRPS17 (BioGRID) [PMID 33961781]; MTA1 (IntAct/BioGRID) [PMID 26186194, 28514442, 33961781, 34163012]; MTA2 (BioGRID) [PMID 34163012]; MTFR2 (IntAct/BioGRID) [PMID 28514442]; MTHFR (BioGRID) [PMID 24981860]; MTOR (IntAct/BioGRID) [PMID 21471201, 26453307]; MTRFR (BioGRID) [PMID 32877691]; MYC (IntAct/BioGRID) [PMID 21807113, 22190494]; MYCN (IntAct/BioGRID) [PMID 21698133]; MYO1E (BioGRID) [PMID 35831314]; MYO3B (IntAct/BioGRID) [PMID 32707033]; MYOD1 (BioGRID) [PMID 19553684]; NAT10 (IntAct/BioGRID) [PMID 19343720]; NBN (IntAct/BioGRID) [PMID 17612497]; NCOR1 (BIND/IntAct/BioGRID) [PMID 15175761, 18829436]; NCOR2 (BIND) [PMID 15175761]; NDN (BioGRID) [PMID 18753379]; NEDD8 (BioGRID) [PMID 34163012]; NHLH2 (IntAct) [PMID 22169038]; NIFK (BioGRID) [PMID 34079125]; NMNAT1 (IntAct/BioGRID) [PMID 19478080]; NOC4L (IntAct/DIP/BioGRID) [PMID 18235501]; NOLC1 (BioGRID) [PMID 35831314]; NOP14 (BioGRID) [PMID 23382074].
SIRT1 interacts with NOS3 (IntAct/DIP/BioGRID) [PMID 20479254]; NPM1 (BioGRID) [PMID 19934264, 20431927, 34079125]; NR0B2 (IntAct/BioGRID) [PMID 20375098]; NR1H2 (BioGRID/HPRD) [PMID 17936707]; NR1H3 (BioGRID/HPRD) [PMID 17936707]; NR1H4 (BioGRID) [PMID 19883617]; NUDCD2 (BioGRID) [PMID 22939629]; NUDT21 (BioGRID) [PMID 17172643]; NUP50 (BioGRID) [PMID 34079125]; OBI1 (BioGRID) [PMID 32220064]; OCLN (BioGRID) [PMID 34079125]; PAPOLA (BioGRID) [PMID 17172643]; PARN (BioGRID) [PMID 29395067]; PARP1 (BioGRID) [PMID 19470756, 34750509]; PES1 (BioGRID) [PMID 35831314]; PHLDB3 (BioGRID) [PMID 23382074]; PICALM (BioGRID) [PMID 23382074]; PIK3R1 (IntAct/BioGRID) [PMID 21241768]; PIP5K1A (BioGRID) [PMID 23382074]; PITX1 (BioGRID) [PMID 33961781]; PLD1 (BioGRID) [PMID 33961781, 35007762]; PML (IntAct/BioGRID) [PMID 12006491, 19934264]; POLR1E (BioGRID) [PMID 34079125]; POP1 (BioGRID) [PMID 24778252]; PPARA (BioGRID) [PMID 19356714].
SIRT1 interacts with PPARG (IntAct/BioGRID) [PMID 20660480]; PPARGC1A (BioGRID/HPRD) [PMID 15716268, 15744310, 19553684]; PPP4R3A (IntAct/BioGRID) [PMID 26496610]; PRDX3 (BioGRID) [PMID 32763411]; PRKN (BioGRID) [PMID 35256949]; PRMT1 (BioGRID) [PMID 28883095]; PRRC2B (BioGRID) [PMID 29395067]; PSME3 (BioGRID) [PMID 23612972]; PTPDC1 (BioGRID) [PMID 28675297]; PTPN4 (BioGRID) [PMID 27432908]; PUS7 (BioGRID) [PMID 23382074]; RAD50 (IntAct) [PMID 17612497]; RAP1A (BioGRID) [PMID 18235501]; RARA (IntAct/BioGRID) [PMID 19934264, 20431927, 34079125]; RB1 (IntAct/BioGRID) [PMID 16892051, 17620057]; RBBP4 (BioGRID) [PMID 34163012, 35831314]; RBBP7 (BioGRID) [PMID 34163012, 35831314]; RBFA (IntAct/BioGRID) [PMID 28514442, 33961781]; RBM25 (BioGRID) [PMID 22939629]; RBP1 (BioGRID) [PMID 18193082]; RBX1 (BioGRID) [PMID 34163012]; RCHY1 (BioGRID) [PMID 34091597]; RECQL4 (BioGRID) [PMID 23382074, 29229926, 34921745]; RELA (IntAct/BioGRID/HPRD) [PMID 15152190, 17041012, 21081649]; RICTOR (BioGRID) [PMID 22084251, 26453307].
SIRT1 interacts with RPA1 (BioGRID) [PMID 28854355]; RPL6 (IntAct/BioGRID) [PMID 26186194, 28514442]; RPL7A (BioGRID) [PMID 33961781]; RPL9 (BioGRID) [PMID 33961781]; RPL9P7 (BioGRID) [PMID 33961781]; RPL9P8 (BioGRID) [PMID 33961781]; RPP21 (BioGRID) [PMID 33961781]; RPS19BP1 (IntAct/BioGRID) [PMID 17964266, 23382074, 24681097, 26113041, 34163012]; RPS2 (IntAct/BioGRID) [PMID 26186194, 28514442, 33961781]; RPTOR (IntAct/BioGRID) [PMID 21471201]; RRP8 (IntAct/BioGRID/HPRD) [PMID 18485871]; RXRA (IntAct) [PMID 17936707]; SAP30 (BioGRID) [PMID 34163012]; SART1 (IntAct/DIP/BioGRID) [PMID 18235501]; SATB1 (BioGRID) [PMID 22328728]; SCNM1 (BioGRID) [PMID 23382074]; SEPTIN10 (BioGRID) [PMID 34079125]; SERPINB4 (BioGRID) [PMID 23382074]; SETD7 (IntAct/DIP/BioGRID) [PMID 21245319]; SFN (IntAct) [PMID 20375098]; SFRP4 (IntAct/BioGRID) [PMID 26186194, 28514442, 33961781]; SHTN1 (BioGRID) [PMID 22863883]; SIRT2 (BioGRID) [PMID 18193082]; SIRT7 (BioGRID) [PMID 28655758]; SIX5 (BioGRID) [PMID 33961781].
SIRT1 interacts with SKI (BioGRID) [PMID 21149449]; SLC16A8 (BioGRID) [PMID 33961781]; SLIRP (BioGRID) [PMID 32877691]; SLX4 (BioGRID) [PMID 37071664]; SLX9 (BioGRID) [PMID 34780483]; SMAD7 (IntAct/BioGRID) [PMID 17098745]; SMARCD2 (BioGRID) [PMID 22939629]; SMG7 (BioGRID) [PMID 29395067]; SMURF1 (BioGRID) [PMID 32361710]; SMURF2 (BioGRID) [PMID 32361710]; SNW1 (IntAct/BioGRID) [PMID 19934264]; SOST (IntAct/BioGRID) [PMID 28514442, 33961781]; SP110 (IntAct/BioGRID) [PMID 24981860, 31753913]; SPDL1 (BioGRID) [PMID 23382074]; SREBF1 (IntAct/BioGRID) [PMID 20595232, 20817729]; STAT3 (BioGRID) [PMID 22542455, 32627301]; STK11 (BioGRID) [PMID 18687677, 27259994]; STK4 (BioGRID) [PMID 21212262]; SUMO2 (BioGRID) [PMID 30201799]; SUPT7L (BioGRID) [PMID 23382074]; SUV39H1 (IntAct/DIP/BioGRID/HPRD) [PMID 18004385, 18485871, 19218236]; SUZ12 (IntAct/BioGRID) [PMID 15684044, 22094255, 35831314]; SYNCRIP (IntAct) [PMID 19343720]; SYT2 (BioGRID) [PMID 33961781]; SYVN1 (BioGRID) [PMID 32361710].
SIRT1 interacts with TADA2B (IntAct/BioGRID) [PMID 26186194, 28514442, 33961781]; TAF2 (BioGRID) [PMID 18235501]; TAL1 (IntAct/BioGRID) [PMID 33961781, 35140242]; TBCCD1 (IntAct/BioGRID) [PMID 28514442, 33961781]; TCOF1 (BioGRID) [PMID 35831314]; THAP3 (BioGRID) [PMID 33961781]; THOC5 (IntAct/BioGRID) [PMID 26496610]; TLE1 (IntAct/BioGRID) [PMID 17680780]; TNIK (IntAct) [PMID 31413325]; TNNI2 (IntAct/BioGRID) [PMID 28514442]; TNP2 (BioGRID) [PMID 33961781]; TOPBP1 (BioGRID) [PMID 31502386]; TP53 (BIND/IntAct/DIP/BioGRID/HPRD) [PMID 11672523, 12006491, 15205477, 17964266, 18235501, 18235502 and 9 more]; TP73 (IntAct/BioGRID) [PMID 16998810]; TPM4 (BioGRID) [PMID 22863883]; TRIB3 (BioGRID) [PMID 31125554]; TRIM28 (IntAct/DIP/BioGRID) [PMID 18235501, 22542455, 25905708, 34163012, 35541916]; TRIM67 (BioGRID) [PMID 36215168]; TRMT6 (BioGRID) [PMID 33961781]; TSC2 (IntAct/BioGRID) [PMID 20169165]; TSPYL1 (BioGRID) [PMID 23382074]; TULP3 (IntAct/BioGRID) [PMID 23382074, 28514442, 33187986, 33961781]; UBE2I (BioGRID) [PMID 23395904]; UBE2N (BioGRID) [PMID 30016968]; UBE2O (BioGRID) [PMID 35831314].
SIRT1 interacts with UGDH (BioGRID) [PMID 19343720]; USP22 (IntAct/BioGRID) [PMID 19615732, 22542455, 23382074, 27183383, 28166203, 28417539 and 5 more]; USP31 (BioGRID) [PMID 34184746]; USP37 (BioGRID) [PMID 26299517]; USP7 (BioGRID) [PMID 31502386]; USP9Y (IntAct/BioGRID) [PMID 19343720]; UTP4 (BioGRID) [PMID 34079125]; UVSSA (BioGRID) [PMID 22902626]; VDR (BioGRID) [PMID 20733005]; VHL (BioGRID) [PMID 24112038]; VWA3B (IntAct/BioGRID) [PMID 28514442, 33961781]; WDR70 (BioGRID) [PMID 23382074]; WDR76 (BioGRID) [PMID 31353912, 33961781]; WRN (IntAct/BioGRID) [PMID 18203716, 19343720]; WWP1 (BioGRID) [PMID 32361710]; WWP2 (BioGRID) [PMID 32627301]; XPA (IntAct) [PMID 20670893]; XRCC1 (BioGRID) [PMID 31043584]; XRCC6 (BIND/IntAct) [PMID 15205477, 17334224]; YBX1 (IntAct/BioGRID) [PMID 19343720]; YIPF4 (BioGRID) [PMID 35831314]; ZBTB38 (IntAct/BioGRID) [PMID 26186194, 28514442, 33961781]; ZBTB7A (BioGRID) [PMID 19244234]; ZEB1 (BioGRID) [PMID 22249256, 25086746, 25870236, 34462429]; ZMAT2 (BioGRID) [PMID 33961781].
SIRT1 interacts with ZMIZ1 (BioGRID) [PMID 26522984]; ZNF263 (IntAct/BioGRID) [PMID 28514442, 33961781]; ZNF346 (BioGRID) [PMID 23382074]; ZNF354C (IntAct/BioGRID) [PMID 28514442, 33961781]; ZNF460 (BioGRID) [PMID 33961781]; ZNF514 (BioGRID) [PMID 33961781]; ZNF516 (IntAct) [PMID 28947780]; ZNF550 (IntAct/BioGRID) [PMID 28514442, 33961781]; ZNF669 (IntAct/BioGRID) [PMID 28514442, 33961781]; ZNF675 (BioGRID) [PMID 33961781]; ZNF707 (IntAct/BioGRID) [PMID 28514442]; ZNF777 (BioGRID) [PMID 33961781]; ZNF785 (IntAct/BioGRID) [PMID 28514442, 33961781]; ZNF8 (BioGRID) [PMID 33961781]; ZNHIT6 (BioGRID) [PMID 23382074]; ZYX (BioGRID) [PMID 19173742].
SIRT1 is in a complex with CCAR2 (CORUM) [PMID 18235502]; EED (CORUM) [PMID 15684044]; EZH2 (CORUM) [PMID 15684044]; FHL2 (CORUM) [PMID 15692560]; FOXO1 (CORUM) [PMID 15692560]; FOXO3 (CORUM) [PMID 14976264]; HERC2 (CORUM) [PMID 27259994]; RRP8 (IntAct) [PMID 14681455, 21471221]; SUV39H1 (IntAct) [PMID 14681455, 21471221]; TP53 (CORUM) [PMID 11672523].